Organism: Homo sapiens
Source: ChEA3 tissue library, prostate
Content: genes co-expressed with the factor in samples of this tissue

Co-expressed genes (300):
PPP1R10P1 SULT1D1P RP11-521C20.1 CTD-2151A2.3 HSFY1P1 KRTAP19-11P NXNP1 CDY1B OR5AZ1P GSG1L2 NUP58P1 RP3-468B3.4 OR7E156P OR5D13 RP11-25P11.2 RP11-955H22.4 KRTAP8-1 UBQLN1P1 RP11-104D21.1 RP11-1360M22.10 CH17-248H7.3 AADACL2 MRE11P1 OR10J5 PABPC1P13
UBE2V1P9 PAICSP6 AC003973.1 RP3-428A13.1 OR4N1P RP11-191A15.4 RP11-567B20.2 OR5AK1P SLC25A38P1 HSPA8P17 OR4A7P RP4-552O12.1 RP11-296L20.1 MRPL32P1 RP11-65B23.5 KIR3DL3 CYP11B2 GOT1L1 OR56A7P KRTAP13-4 RP11-296C13.1 RP11-407A16.1 OR4D2 PSMA8 OR6Y1
OR7E11P DUX4L8 RPS15AP32 RP11-822E23.5 OR4A44P OR4A18P TRIM60P19 CTD-2026D23.1 RP11-43A1.1 RP11-275O18.1 MTCO2P7 CCDC182 OR5BD1P KRTAP19-8 RP11-12P19.2 RP11-266I3.8 RP11-158O16.1 CUBNP2 PRR23B VN1R66P TRBV22-1 OR5AK3P TCP11X1 RP11-361A21.3 SAGE3P
AC092601.1 MTCYBP8 CBX3P8 SMIM12P1 CTB-118P15.3 LL22NC03-24A12.9 LRRC34P2 HMGB3P13 FAT1P1 OR4F15 OR6C1 RP11-344L13.1 OR4S2 ANKRD26P2 SGO1P2 RP11-7F18.1 RP11-626I20.2 AC009480.4 OR11G1P MTND4P19 OR6C7P SERPINA13P RP11-38O14.5 CH17-223I5.1 RP6-60B16.1
MTCYBP15 UBE2V1P12 ZFRP1 RP11-719L21.1 CTD-2351A8.1 SPATA31D2P RPS29P12 RBPJP2 RP11-244C20.2 OR5AP2 PHKBP2 RP5-1033K19.2 RP11-44N17.2 OR5D18 SPAG11B RP3-380C13.2 RP11-573C10.1 RP11-344G13.2 MTND2P21 RP11-751L19.1 RP11-583F24.6 MTATP6P25 AC073072.6 BPIFB5P MRPL35P4
RP4-614C10.5 SALL4P6 RP11-781M16.1 OR6Q1 OR1D3P SSX19P GS1-466O4.2 MSANTD2P1 RP11-266I3.7 CTD-2049O17.1 OR5J1P RFPL4AP5 MTND5P17 RP11-680E19.2 RP1-8B22.2 COL19A1 RP11-68D16.2 TRBV7-5 RPL32P35 ROCK1P1 RP11-728L1.1 NEFHP1 MRPS33P4 RP1-95L4.2 OR4E2
RP1-203C2.4 EPB42 OR6C3 PHB1P14 RP11-782E2.2 RP11-44F14.4 CTD-2616J11.15 RP11-119H12.3 ANHX RP11-696N14.3 RP11-249L21.2 MAGEB3 RP11-121C1.1 OR9A4 ZNF962P TPD52L3 OR5T1 RP4-801G22.2 OR6N2 AC004062.2 RP4-581F12.1 CTD-2022H16.1 AC005255.6 GFRA4 OR10AF1P
SUB1P4 VN1R33P TRAJ51 RP11-89A16.1 GLRXP1 RP11-153F5.3 RP11-56P9.8 AC062022.1 RP3-347M6.3 PRAMEF29P MTCO3P30 SPO11 AC005176.1 RP11-730A19.7 PSMD7P1 RPL17P12 AC009965.1 GS1-541M1.2 CDC14C RP11-749H20.3 RP11-386B1.1 MTHFD2P2 OR10R1P IGHV3-57 OR4C11
DDX43P1 MTND1P28 GOLGA8F ACE3P KRT18P43 CCNYL3 CTB-49A3.1 CTD-3187F8.7 NLRP13 RP11-109E12.4 TNR RP11-580J4.1 TBC1D28 TMEM182 CTC-394G3.1 YTHDF1P1 RP11-174E22.2 MTND1P29 RP11-686D22.6 LL22NC03-84E4.8 SS18L2P2 OR4C1P OR10J8P SSR1P1 MTND2P19
KRTAP9-4 AC016724.6 AP000350.8 FAM166AP1 RP11-642D6.1 OR4A50P KIR2DL3 PCSK5 LL22NC03-23C6.15 OCSTAMP CMSS1 AC092646.1 ZNF670-ZNF695 RP11-224P11.1 ZDHHC22 RP3-416J7.1 DPRXP6 AC020915.2 BPIFA3 SCGB3A2 PRSS3P5 GTF2IP2 AC008984.5 OR4R2P MGAT4D
RP11-1003J3.1 TTC39DP FMO8P GADL1 RP11-348M3.2 FAM228B RP11-37J13.1 AC004022.7 MTND1P2 DEFB118 OR2T34 TMEM235 CLUHP8 CICP1 REXO1L1P EEF1A1P37 AC092570.1 TRDV3 RP11-153I24.5 ARIH2P1 OR2T3 EXOC7P1 HHLA1 OFD1P5Y ZNF965P
CTD-2014N11.3 RP11-561N12.8 MAS1LP2 EPPIN KRTAP20-1 HAUS6P2 RP11-216M21.8 RPL7AP61 BNIP3P2 OR10N1P OR4A17P RP11-8L8.1 DEFB112 LCE2A OFD1P7Y AK3P4 RP11-169D4.3 CTD-2557P19.4 ZNF885P KCNV1 GNL2P1 GLYCAM1 RP11-609L23.2 NCR2 RP11-313E19.1

Transcription factor: NOBOX (NOBOX oogenesis homeobox)
